Organism: Mus musculus
Source: Mouse Genome Informatics, Mammalian Phenotype annotations of single-gene genotypes

Genes whose perturbation gives this phenotype (18):
- Tcf7l2 (transcription factor 7 like 2, T cell specific, HMG box): Tcf7l2<tm1a(EUCOMM)Wtsi>/Tcf7l2<tm1a(EUCOMM)Wtsi>
- Ift27 (intraflagellar transport 27): Ift27<tm1b(EUCOMM)Hmgu>/Ift27<tm1b(EUCOMM)Hmgu> PMID:25446516
- Otx2 (orthodenticle homeobox 2): Otx2<tm1Sia>/Otx2<+> PMID:7590242
- Tcof1 (treacle ribosome biogenesis factor 1): Tcof1<tm1Mjd>/Tcof1<+> PMID:15042714
- Gli3 (GLI-Kruppel family member GLI3): Gli3<Xt>/Gli3<Xt> PMID:6049666
- Apaf1 (apoptotic peptidase activating factor 1): Apaf1<tm1Her>/Apaf1<tm1Her> PMID:10656767
- Pdgfc (platelet-derived growth factor, C polypeptide): Pdgfc<tm1.1Hdin>/Pdgfc<tm1.1Hdin> PMID:17941048
- Tgfb3 (transforming growth factor, beta 3): Tgfb3<tm2(Tgfb1)Vk>/Tgfb3<tm2(Tgfb1)Vk> PMID:17967447
- Trps1 (transcriptional repressor GATA binding 1): Trps1<tm1.1Shiv>/Trps1<tm1.1Shiv> PMID:31130868
- Gsc (goosecoid homeobox): Gsc<tm1Pgr>/Gsc<tm1Pgr> PMID:7555718; Gsc<tm1Bhr>/Gsc<tm1Bhr> PMID:7555726
- Morc2a (microrchidia 2A): Morc2a<em1(IMPC)Wtsi>/Morc2a<em1(IMPC)Wtsi>
- Ehbp1l1 (EH domain binding protein 1-like 1): Ehbp1l1<tm1a(EUCOMM)Wtsi>/Ehbp1l1<tm1a(EUCOMM)Wtsi>
- Psph (phosphoserine phosphatase): Psph<tm1a(EUCOMM)Hmgu>/Psph<tm1a(EUCOMM)Hmgu>
- Brd2 (bromodomain containing 2): Brd2<em1(IMPC)Wtsi>/Brd2<em1(IMPC)Wtsi>
- Sh3pxd2a (SH3 and PX domains 2A): Sh3pxd2a<tm1b(EUCOMM)Wtsi>/Sh3pxd2a<tm1b(EUCOMM)Wtsi>
- Rpgrip1l (Rpgrip1-like): Rpgrip1l<tm1a(EUCOMM)Wtsi>/Rpgrip1l<tm1a(EUCOMM)Wtsi>
- Zeb1 (zinc finger E-box binding homeobox 1): Zeb1<Tw>/Zeb1<Tw> PMID:11776395; Zeb1<tm2Yhi>/Zeb1<tm2Yhi> PMID:9389660
- B9d2 (B9 protein domain 2): B9d2<tm1a(EUCOMM)Wtsi>/B9d2<tm1a(EUCOMM)Wtsi>

Further genes annotated to more specific terms (34):
Gpc6, lgl, Vmn2r117, Six1, Trpc2, Csgalnact1, Wdr11, Gng8, Kirrel3, Etv5, Trp73, Tmem107, Cdon, Vmn2r1, Lrp2, Arl6, Pak1ip1, Fgfr2, Chuk, Vmn2r116, Gas1, Bmp7, Vax1, Col2a1, Fezf2,
Prtg, Nrp2, Vmn2r81, Rdh10, Disp1, Eya1, Dlx5, Hhat, Hesx1

Phenotype: abnormal nasal septum morphology
any structural anomaly of the dividing wall that runs down the midline of the nose separating the two nasal cavities, each of which ends in a nostril; it is formed by the septal nasal cartilage, parts of skull bones (ethmoid bone; vomer), and membranous parts
Identifier: MP:0002239
Parent terms: is a abnormal nose morphology
Child terms with annotated genes: abnormal vomeronasal organ morphology (22); absent nasal septum (9); small nasal septum (11); deviated nasal septum (1); abnormal nasal septum cartilage morphology (4); large nasal septum (4)
